Epithelial Inclusion Cyst
Homo sapiens, Harmonizome dataset DisGeNET Gene-Disease Associations

Link: https://www.disgenet.org/browser/0/1/0/C0259770
Set type: disease
Association: gene-disease associations curated from genetic association studies
Measurement: genetic association by data aggregation from genome-wide association and other genetic association studies

Genes (13):
BAP1, BCCIP, BCL2, DCTN6, ERBB2, EZH2, IFI27, NR5A1, PSMD9, TICAM2, TMED7, TMED7-TICAM2, ZNRD2
